Organism: Gallus gallus
Source: Gene Ontology annotations
Aspect: biological process
Evidence codes: IEA electronic annotation

Genes annotated directly (1):
- PTK2B (protein tyrosine kinase 2 beta): involved in, IEA

GO term: positive regulation of B cell chemotaxis
Any process that activates or increases the frequency, rate or extent of B cell chemotaxis.
Identifier: GO:2000538
Parent terms: is a positive regulation of lymphocyte chemotaxis; is a regulation of B cell chemotaxis
Regulates: positively regulates B cell chemotaxis
